Disease: Fontaine progeroid syndrome
Species: Xenopus laevis
Database: Alliance of Genome Resources disease annotations
Description: A progeroid syndrome that is characterized by poor growth, abnormal skeletal features, and distinctive craniofacial features with sagging, thin skin, and decreased subcutaneous fat suggesting an aged appearance that is most pronounced in infancy and improves with time and that has material basis in heterozygous mutation in the SLC25A24 gene on chromosome 1p36.
Identifier: DOID:0051067
Synonyms: Congenital Progeroid Syndrome, Petty Type; CRANIOFACIAL DYSOSTOSIS, HYPERTRICHOSIS, HYPOPLASIA OF LABIA MAJORA, DENTAL AND EYE ANOMALIES, PATENT DUCTUS ARTERIOSUS, AND NORMAL INTELLIGENCE; Craniofacial dysostosis, patent ductus arteriosus, hypertrichosis, hypoplasia of labia majora, dental and eye anomalies; Fontaine Progeroid Syndrome; FPS; GCM syndrome
Parent terms: is a patent ductus arteriosus; is a progeria; is a hypertrichosis; is a Growth Disorders; is a Multiple Abnormalities; is a Craniofacial Abnormalities
Evidence codes: IEA electronic annotation

Associated genes (2):
- slc25a24.S (solute carrier family 25 member 24 S homeolog): implicated via orthology, IEA based on SLC25A24 (Hsa)
- slc25a24.L (solute carrier family 25 member 24 L homeolog): implicated via orthology, IEA based on SLC25A24 (Hsa)
